# tRNA decay

Organism: Aspergillus nidulans FGSC A4
Source: Gene Ontology annotations
Aspect: biological process
Evidence codes: IEA electronic annotation

The chemical reactions and pathways resulting in the breakdown of tRNA, transfer RNA, a class of relatively small RNA molecules responsible for mediating the insertion of amino acids into the sequence of nascent polypeptide chains during protein synthesis.

Genes annotated directly (1):
- AN1769: involved in, IEA

Further genes annotated to more specific terms (9):
- ANIA_04617 (exosome non-catalytic core subunit RRP40)
- ANIA_10406 (exosome non-catalytic core subunit RRP4)
- ANIA_03812 (exosome non-catalytic core subunit SKI6)
- ANIA_06111 (exosome non-catalytic core subunit RRP45)
- ANIA_11250 (exosome non-catalytic core subunit CSL4)
- ANIA_03657 (exosome catalytic subunit DIS3)
- ANIA_01944 (zinc knuckle domain protein)
- ANIA_06244 (exosome non-catalytic core subunit RRP42)
- ANIA_05001 (uncharacterized protein)

Identifier: GO:0016078
Synonyms: tRNA breakdown; tRNA catabolic process; tRNA catabolism; tRNA degradation
Parent terms: is a tRNA metabolic process; is a RNA catabolic process
Child terms with annotated genes: tRNA surveillance (9)
